Gene set: NCK2
Species: Homo sapiens
Database: Enrichr library BioPlex 2017
Set type: proteins that physically interact with the named protein or belong to its complex
Resource: http://bioplex.hms.harvard.edu/

Genes (53):
ABI1, ABI2, ABL2, AFDN, ARAP1, ARHGEF6, ARHGEF7, ASAP1, ASAP2, BAIAP2, BRK1, CASKIN2, CBL, CBLB, CPNE5, CYFIP1, CYFIP2, DNAAF4, DOK1, DOK2, FAM217B, GIT1, GIT2, LRFN4, LZTR1,
MINK1, NCK1, NCKAP1, NCKIPSD, NHSL1, NHSL2, NHSL3, PAK1, PAK2, PEAK1, PIK3AP1, PRRC2A, RAPH1, RASSF7, SEMA6A, SH3PXD2B, SHB, TNIK, TNK2, TTC28, WASF1, WASF2, WASF3, WASL, WIPF1,
WIPF2, WIPF3, YLPM1
